# microtubule associated complex

Organism: Drosophila melanogaster
Source: Gene Ontology annotations
Aspect: cellular component
Evidence codes: IBA biological aspect of ancestor; IDA direct assay; IEA electronic annotation; IMP mutant phenotype; IPI physical interaction; TAS traceable author statement

Any multimeric complex connected to a microtubule.

Genes annotated directly (21):
- Cdlc2 (Cytoplasmic dynein light chain 2): part of, IEA
- asp (abnormal spindle): part of, IDA PMID:9151690
- CLIP-190 (Cytoplasmic linker protein 190): part of, IDA PMID:9472041
- chb (chromosome bows): part of, IDA PMID:10747094
- DCTN1-p150 (Dynactin 1, p150 subunit): part of, IBA
- Dred (Dctn1-related): part of, IBA
- Klp68D (Kinesin-like protein at 68D): part of, IDA PMID:7525600
- Eb1 (Eb1): part of, TAS PMID:11700298
- jar (jaguar): part of, IDA PMID:9472041
- Klp61F (Kinesin-like protein at 61F): part of, IDA PMID:7787059
- cos (costa): part of, IPI with ci PMID:9244298
- Lis-1 (Lissencephaly-1): part of, IEA
- sub (subito): part of, IDA PMID:11973304
- unc-104 (uncoordinated-104): part of, IMP PMID:17643120
- futsch (futsch): part of, IDA PMID:10839355; IDA PMID:10839356; IBA
- ctp (cut up): part of, IEA
- Klp3A (Kinesin-like protein at 3A): part of, IDA PMID:9199363; IBA
- Klp67A (Kinesin-like protein at 67A): part of, IDA PMID:9060472
- Map205 (Microtubule-associated protein 205): part of, IDA PMID:1703540
- Dhc64C (Dynein heavy chain 64C): part of, IDA PMID:7962198
- Jupiter (jupiter): part of, IDA PMID:16518797

Further genes annotated to more specific terms (97):
CG10958 CG12836 CG13930 Pat1 CG9313 DCTN5-p25 CG10834 Arp10 CG7276 kl-5 CG8407 Incenp SdicA sac Dlic aurA DCTN3-p24 aurB Khc CG3769 Dhc98D Klp59D robls54B Dhc93AB SdicB
kl-3 Dhc1 Klp10A dgt5 DCTN4-p62 cpb ODA-Dnal1 Klp64D kat80 nod Sdic4 Kif19A neb Kap3 CG31275 Dhc36C aust Klp54D msd1 CG14763 DCTN2-p50 Sdic1 CG9068 borr Dhc62B
CG1571 CG10845 nudE CG13202 Klp98A CG5359 msd5 wac dgt3 robl22E mmm Dnali1 cpa Det Sdic3 robl37BC Dnai2 btv CG10822 CG10859 dgt2 pav CG15701 CG13074 Dhc16F
Dlc90F Arp1 Sdic2 Khc-73 Klc CG3339 CG10510 SdicC Klp59C kl-2 DCTN6-p27 sw Dic61B dgt6 CG16837 CG30259 dgt4 Klp31E robl62A Dnah3 Kif3C robl

Identifier: GO:0005875
Parent terms: is a protein-containing complex; part of microtubule cytoskeleton
Child terms with annotated genes: dynactin complex (12); kinesin complex (25); katanin complex (1); dynein complex (58); chromosome passenger complex (6); HAUS complex (8)
